Organism: Caenorhabditis elegans
Source: WormBase phenotype annotations

Genes whose perturbation gives this phenotype (1):
- vps-18 (Vacuolar protein sorting-associated protein 18 homolog): (allele) WBPaper00032272

Phenotype: organelle fusion defective
The formation of mature intracellular compartments via membrane fusion is disrupted.
Identifier: WBPhenotype:0001809
Parent terms: is a organelle organization biogenesis variant
